iModulon: AtsR iModulon
Species: Pseudomonas aeruginosa PAO1
Database: iModulonDB, dataset precise411
Regulator: AtsR
Function: ABC transporter (Sulphur metabolism)
Category: Metal Homeostasis
Overlap with the known regulon: precision 5%, recall 100%
Method: independent component analysis of an RNA expression compendium
Expression variance explained: 1.19%

Member genes:
- atsA (PA0183): arylsulfatase [Inorganic ion transport and metabolism]
- PA0184: ABC transporter ATP-binding protein [Inorganic ion transport and metabolism]
- PA0185: ABC transporter permease [Inorganic ion transport and metabolism]
- atsR (PA0186): ABC transporter [Inorganic ion transport and metabolism]
- PA0187: hypothetical protein [Secondary metabolites biosynthesis, transport, and catabolism]
- PA0192: TonB-dependent receptor [Inorganic ion transport and metabolism]
- PA0193: hypothetical protein [Secondary metabolites biosynthesis, transport, and catabolism]
- PA0194: hypothetical protein [Secondary metabolites biosynthesis, transport, and catabolism]
- tonB2 (PA0197): transporter TonB [Cell wall/membrane/envelope biogenesis]
- exbB1 (PA0198): transporter ExbB [Intracellular trafficking, secretion, and vesicular transport]
- exbD1 (PA0199): biopolymer transport protein ExbD [Intracellular trafficking, secretion, and vesicular transport]
- oprE (PA0291): anaerobically-induced outer membrane porin OprE [Function unknown]
- PA0730: (R)-3-hydroxydecanoyl-ACP:CoA transacylase [Lipid transport and metabolism]
- PA0848: alkyl hydroperoxide reductase [Post-translational modification, protein turnover,and chaperones]
- trxB2 (PA0849): thioredoxin reductase [Energy production and conversion]
- PA2050: RNA polymerase sigma factor [Transcription]
- PA2051: transmembrane sensor [Inorganic ion transport and metabolism]
- PA2057: hypothetical protein [Inorganic ion transport and metabolism]
- PA2058: ABC transporter [Amino acid transport and metabolism]
- PA2059: ABC transporter permease [Inorganic ion transport and metabolism]
- PA2060: ABC transporter permease [Inorganic ion transport and metabolism]
- PA2070: hypothetical protein [Inorganic ion transport and metabolism]
- PA2083: ring-hydroxylating dioxygenase subunit [Inorganic ion transport and metabolism]
- PA2084: asparagine synthetase [Amino acid transport and metabolism]
- PA2085: ring-hydroxylating dioxygenase small subunit [Secondary metabolites biosynthesis, transport, and catabolism]
- PA2086: epoxide hydrolase [Function unknown]
- PA2087: hypothetical protein
- PA2088: hypothetical protein [Secondary metabolites biosynthesis, transport, and catabolism]
- PA2089: hypothetical protein [Inorganic ion transport and metabolism]
- PA2090: hypothetical protein [Energy production and conversion]
- PA2091: hypothetical protein [Amino acid transport and metabolism]
- PA2092: major facilitator superfamily transporter [Amino acid transport and metabolism]
- PA2093: RNA polymerase sigma factor [Transcription]
- PA2094: transmembrane sensor [Inorganic ion transport and metabolism]
- PA2293: hypothetical protein [Energy production and conversion]
- PA2307: ABC transporter permease [Inorganic ion transport and metabolism]
- PA2308: ABC transporter ATP-binding protein [Inorganic ion transport and metabolism]
- PA2309: hypothetical protein [Inorganic ion transport and metabolism]
- PA2310: hypothetical protein [Secondary metabolites biosynthesis, transport, and catabolism]
- PA2326: hypothetical protein [Energy production and conversion]
- PA2335: TonB-dependent receptor [Inorganic ion transport and metabolism]
- PA2336: hypothetical protein [Function unknown]
- msuE (PA2357): FMN reductase MsuE [Function unknown]
- PA2358: hypothetical protein
- PA2589: hypothetical protein [Amino acid transport and metabolism]
- PA2590: hypothetical protein [Inorganic ion transport and metabolism]
- PA2595: hypothetical protein [Inorganic ion transport and metabolism]
- PA2596: hypothetical protein [Inorganic ion transport and metabolism]
- PA2597: hypothetical protein [Lipid transport and metabolism]
- PA2598: hypothetical protein [Energy production and conversion]
- PA2599: hypothetical protein [Inorganic ion transport and metabolism]
- PA2603: thiosulfate sulfurtransferase [Inorganic ion transport and metabolism]
- PA3287: hypothetical protein [Function unknown]
- PA3447: ABC transporter ATP-binding protein [Inorganic ion transport and metabolism]
- PA3448: ABC transporter permease [Intracellular trafficking, secretion, and vesicular transport]
- PA3449: hypothetical protein [Inorganic ion transport and metabolism]
- PA3932: transcriptional regulator [Transcription]
- PA3933: choline transporter [Cell wall/membrane/envelope biogenesis]
- tauD (PA3935): taurine dioxygenase [Secondary metabolites biosynthesis, transport, and catabolism]
- PA3939: hypothetical protein [Lipid transport and metabolism]
- PA4191: iron/ascorbate oxidoreductase [Energy production and conversion]
- cysD (PA4443): sulfate adenylyltransferase subunit 2 [Coenzyme transport and metabolism]
- katB (PA4613): catalase [Energy production and conversion]
- PA5024: hypothetical protein [Function unknown]
- PA5102: hypothetical protein [Lipid transport and metabolism]
